Compound: PD227355
Species: Homo sapiens
Database: Probes & Drugs

Targets (13):
- ALDH1A1 (aldehyde dehydrogenase 1 family member A1): biochemical pActivity 4.35
- ALOX15 (arachidonate 15-lipoxygenase): biochemical pActivity 4.9
- HSD17B10 (hydroxysteroid 17-beta dehydrogenase 10): biochemical pActivity 4.7
- LMNA (lamin A/C): biochemical pActivity 4.5
- MAPK1 (mitogen-activated protein kinase 1): biochemical pActivity 4.7
- MAPT (microtubule associated protein tau): biochemical pActivity 4.95
- NPC1 (NPC intracellular cholesterol transporter 1): biochemical pActivity 5.25
- RAB9A (RAB9A, member RAS oncogene family): biochemical pActivity 5.5
- RORC (RAR related orphan receptor C): biochemical pActivity 6.6
- SMN1 (survival of motor neuron 1, telomeric): biochemical pActivity 4.45
- TP53 (tumor protein p53): biochemical pActivity 4.95
- TSHR (thyroid stimulating hormone receptor): biochemical pActivity 4.7
- USP2 (ubiquitin specific peptidase 2): biochemical pActivity 4.7
